GO term: 3-isopropylmalate dehydratase complex
Species: Escherichia coli K-12
Database: Gene Ontology annotations
Description: A heterodimeric enzyme complex composed of subunits leuC and leuD. Catalyzes the isomerization between 2-isopropylmalate and 3-isopropylmalate, via the formation of 2-isopropylmaleate.
Identifier: GO:0009316
Synonyms: isopropylmalate isomerase complex
Parent terms: is a catalytic complex; part of cytosol
Aspect: cellular component
Evidence codes: EXP inferred from experiment; IBA biological aspect of ancestor; IEA electronic annotation; IMP mutant phenotype; NAS non-traceable author statement

Genes annotated directly (2):
- leuC (3-isopropylmalate dehydratase subunit LeuC): part of, EXP PMID:23636690; EXP PMID:374346; NAS PMID:4587614
- leuD (3-isopropylmalate dehydratase subunit LeuD): part of, EXP PMID:23636690; IMP PMID:4587614; NAS PMID:4587614; IEA; 1 more
